Organism: Homo sapiens
Source: Enrichr library ClinVar 2025
Set type: genes associated with a disease
Resource: https://www.ncbi.nlm.nih.gov/clinvar/

Genes (17):
ABCA4, AKR1C1, ARMS2, C3, CFB, CFH, CFHR1, CFHR3, CFI, CST3, CX3CR1, ERCC6, FBLN5, HMCN1, HNRNPC, HTRA1, RAX2

Set: AGE RELATED MACULAR DEGENERATION
